Organism: Sus scrofa
Source: Gene Ontology annotations
Aspect: biological process
Evidence codes: IEA electronic annotation

Genes annotated directly (1):
- BDH1 (3-hydroxybutyrate dehydrogenase 1): involved in, IEA

Further genes annotated to more specific terms (5):
- GATD1 (glutamine amidotransferase class 1 domain containing 1)
- HAGH (hydroxyacylglutathione hydrolase)
- HAGHL (hydroxyacylglutathione hydrolase like)
- HSD17B6 (hydroxysteroid 17-beta dehydrogenase 6)
- PNKD (PNKD metallo-beta-lactamase domain containing)

GO term: ketone catabolic process
The chemical reactions and pathways resulting in the breakdown of ketones, a class of organic compounds that contain the carbonyl group, CO, and in which the carbonyl group is bonded only to carbon atoms. The general formula for a ketone is RCOR, where R and R are alkyl or aryl groups.
Identifier: GO:0042182
Synonyms: ketone breakdown; ketone catabolism; ketone degradation
Parent terms: is a ketone metabolic process; is a small molecule catabolic process
Child terms with annotated genes: methylglyoxal catabolic process (4); brexanolone catabolic process (1)
